Organism: Candida dubliniensis CD36
Source: Gene Ontology annotations
Aspect: molecular function
Evidence codes: IEA electronic annotation

Genes annotated directly (1):
- CD36_34150 (E2 SUMO-conjugating protein): enables, IEA

GO term: SUMO conjugating enzyme activity
Isoenergetic transfer of SUMO from one protein to another via the reaction X-SUMO + Y = Y-SUMO + X, where both the X-SUMO and Y-SUMO linkages are thioester bonds between the C-terminal amino acid of SUMO and a sulfhydryl side group of a cysteine residue.
Identifier: GO:0061656
Parent terms: is a SUMO transferase activity; is a ubiquitin-like protein conjugating enzyme activity
